# McLeod neuroacanthocytosis syndrome

Organism: Homo sapiens
Source: Orphanet rare diseases and associated genes

McLeod neuroacanthocytosis syndrome (MLS) is a form of neuroacanthocytosis and is characterized clinically by a Huntington's disease-like phenotype with an involuntary hyperkinetic movement disorder, psychiatric manifestations and cognitive alterations, and biochemically by absence of the Kx antigen and by weak expression of the Kell antigens.

Associated genes (1):
- XK (X-linked Kx blood group antigen, Kell and VPS13A binding protein): disease-causing germline mutation(s)

Identifier: ORPHA:59306
Parent terms: is a Syndrome associated with dilated cardiomyopathy; is a Neurometabolic disease; is a Neuroacanthocytosis; is a Other metabolic disease with epilepsy; is a Constitutional hemolytic anemia due to acanthocytosis
